Organism: Mus musculus
Source: miEAA, miRTarBase mature

microRNAs (4):
mmu-miR-129-5p, mmu-miR-1892, mmu-miR-1b-3p, mmu-miR-741-3p

microRNA set: Epb41l5
